# Duane Retraction Syndrome

Organism: Homo sapiens
Source: Enrichr library GeDiPNet 2023
Set type: genes associated with a disease
Resource: http://gedipnet.bicnirrh.res.in/

Genes (14):
ARX, CCNQ, CDH2, CHN1, COL25A1, CREBBP, CSPP1, DNM1L, EP300, KIAA0586, MAFB, OPA1, PIEZO2, SALL4
